MRPS6 (Homo sapiens): relations recorded in MSigDB transcription factor motif sets

MRPS6 has its expression controlled by HSF1; MYOD1; PAX2; PBX1; REPIN1.